Organism: Mus musculus
Source: TransmiR v3, ChIP-seq

Level 1: binding at a predicted promoter (3):
- mmu-mir-3085
- mmu-mir-1898
- mmu-mir-326

Transcription factor: Usp53 (ubiquitin specific peptidase 53)
